Disease: glucose transporter type 1 deficiency syndrome 1
Species: Drosophila melanogaster
Database: Alliance of Genome Resources disease annotations
Description: A glucose transporter type 1 deficiency syndrome characterized by infantile-onset epileptic encephalopathy associated with delayed development, acquired microcephaly, and complex movement disorders.
Identifier: DOID:0070561
Synonyms: classic glucose transporter type 1 deficiency syndrome; classic GLUT1 deficiency syndrome; classic GLUT1-DS; De Vivo disease; Encephalopathy Due To Glut1 Deficiency; GLUT1 deficiency syndrome 1
Parent terms: is a glucose transporter type 1 deficiency syndrome
Evidence codes: IEA electronic annotation

Associated genes (3):
- CG7882 (uncharacterized protein): implicated via orthology, IEA based on Slc2a1 (Mmu)
- Glut1 (Glucose transporter 1): implicated via orthology, IEA based on Slc2a1 (Mmu); IEA based on SLC2A1 (Hsa)
- sut2 (sugar transporter 2): implicated via orthology, IEA based on Slc2a1 (Mmu)
